# quinolinate synthetase A activity

Organism: Pseudomonas aeruginosa PAO1
Source: Gene Ontology annotations
Aspect: molecular function
Evidence codes: IBA biological aspect of ancestor; IEA electronic annotation

Catalysis of the reaction: iminoaspartate + dihydroxy-acetone-phosphate = quinolinate + 2 H2O + phosphate.

Genes annotated directly (1):
- nadA (quinolinate synthetase): enables, IEA; IBA

Identifier: GO:0008987
Parent terms: is a transferase activity, transferring alkyl or aryl (other than methyl) groups
